Organism: Xenopus laevis
Source: Alliance of Genome Resources disease annotations
Evidence codes: IEA electronic annotation

Associated genes (1):
- pidd1.L (p53-induced death domain protein 1 L homeolog): implicated via orthology, IEA based on PIDD1 (Hsa)

Disease: autosomal recessive intellectual developmental disorder 75
An autosomal recessive intellectual developmental disorder that is characterized by global developmental delay apparent from infancy or early childhood and moderate to profoundly impaired intellectual development and that has material basis in homozygous mutation in the PIDD1 gene on chromosome 11p15.
Identifier: DOID:0081234
Synonyms: Intellectual Developmental Disorder, Autosomal Recessive 75, with Neuropsychiatric Features and Variant Lissencephaly; MRT75; PIDD1-ASSOCIATED NEURODEVELOPMENTAL DISORDER; PIDD1-related condition; PIDD1-related disorder
Parent terms: is a lissencephaly; is a autosomal recessive intellectual developmental disorder
